methionyl-tRNA formyltransferase activity
Rattus norvegicus, Gene Ontology annotations

Catalysis of the reaction: 10-formyltetrahydrofolate + L-methionyl-tRNA + H2O = tetrahydrofolate + N-formylmethionyl-tRNA.

Identifier: GO:0004479
Parent terms: is a hydroxymethyl-, formyl- and related transferase activity; is a catalytic activity, acting on a tRNA
Aspect: molecular function
Evidence codes: IBA biological aspect of ancestor; IEA electronic annotation; ISO sequence orthology; ISS sequence or structural similarity

Genes annotated directly (1):
- Mtfmt (mitochondrial methionyl-tRNA formyltransferase): enables, IEA; ISS; IBA; ISO
